Organism: Homo sapiens
Source: Enrichr library Rare Diseases GeneRIF ARCHS4 Predictions
Set type: genes associated with a disease
Resource: https://www.ncbi.nlm.nih.gov/gene/about-generif

Genes (200):
CAPNS1 INPPL1 FOSL2 ABL1 RAD23B ITPKC ARAP1 EIF4G1 PKM CYFIP1 SLC4A2 GNS SPHK1 CHPF2 LRP10 SLC39A7 PSAP MAP3K6 TICAM1 NACC1 MICALL1 GNAI2 APH1A INTS1 OGFR
ISY1-RAB43 GPR107 TLN1 PIM3 GALNT2 CAPN1 TRIP12 ANXA11 CIC NOTCH2 MGAT1 MYOF SH3PXD2A UPF1 GAA ZC3H12A LMNA FLII PPARD LRRC59 CNOT12 TMEM127 SHC1 NCOR2 MAFK
ZYX PACSIN2 TNFRSF1A TBC1D2B PCNX3 CHMP4B SIRPA ADAM9 METRNL TBC1D2 ZDHHC5 CRTAP PFKFB3 SEC61A1 GAK UBE2Z MMP14 SEPTIN9 ITGB5 MINK1 LAMP1 LRP1 PIEZO1 SURF4 SCAF1
WDR81 MVP PI4K2A HNRNPUL1 IL13RA1 PICALM ARHGEF11 SBNO2 AKT1 PHRF1 WDR1 HDLBP TRAPPC10 CDC42BPB BCL9L NDST1 MOGS MYH9 BCL3 SUPT6H FLNA SKI LASP1 TPM4 RAB5C
KLF16 MYO1C TNIP1 KHNYN PRRC2A SRXN1 SNX33 P4HB GNB2 ACTN4 FBRS SEC16A TMBIM1 AKT1S1 IGF2R DNM2 ELF4 TRIP10 TRIM25 SPSB1 ACTN1 TAOK2 CMTR1 MRC2 PXN
PPIF CENPB CEBPB MAN2B1 INF2 BLTP2 PLCB3 RNF19B ZC3H7B EHBP1L1 SH3BP5L EHD1 NOP9 KDM5C ERF ARHGEF2 ANKRD52 RXRA GRN ECE1 RPS6KA4 LAMC1 SDF4 PPP1R18 ABCD1
TPD52L2 GANAB RAPGEF1 SQSTM1 PXDC1 ELL RNF145 TFE3 NUCB1 NFKB2 SDC1 U2AF2 MAPKAPK2 SBF1 PNPLA6 ADAM15 PLEKHM2 SNX9 TBC1D9B RAB35 SMG5 ITPR3 NFE2L1 MYO9B B4GALT5
MGAT4B VASP CAST TMEM63B FAM120A GRINA SZRD1 SLC9A1 SLC12A4 PLXNB2 CAPN2 NIBAN2 ABCC1 ANAPC2 CTSZ GATAD2A CLPTM1 CTNNA1 IER3 SLC16A3 RRBP1 MYO1E FURIN DLST CD81

Set: Bowen's disease
